proton-transporting V-type ATPase, V1 domain
Danio rerio, Gene Ontology annotations

A protein complex that forms part of a proton-transporting V-type ATPase and catalyzes ATP hydrolysis. The V1 complex consists of: (1) a globular headpiece with three alternating copies of subunits A and B that form a ring, (2) a central rotational stalk composed of single copies of subunits D and F, and (3) a peripheral stalk made of subunits C, E, G and H. Subunits A and B mediate the hydrolysis of ATP at three reaction sites associated with subunit A.

Identifier: GO:0033180
Parent terms: is a proton-transporting two-sector ATPase complex, catalytic domain; part of proton-transporting V-type ATPase complex
Child terms with annotated genes: vacuolar proton-transporting V-type ATPase, V1 domain (7)
Aspect: cellular component
Evidence codes: IEA electronic annotation

Genes annotated directly: part of, IEA (4):
atp6v1ab, atp6v1c1a, atp6v1c1b, atp6v1c2

Further genes annotated to more specific terms (3):
atp6v1e1a, atp6v1g1, atp6v1h
